Set: MP_DECREASED_EMBRYONIC_NEUROEPITHELIAL_CELL_PROLIFERATION
Species: Mus musculus
Database: MSigDB 2026.2.Mm, Mammalian Phenotype Ontology
Description: decrease in the expansion rate of the cells of the embryonic neuroepithelium by cell division
Exact source: MP:0012706

Members (10):
Tcof1, Cfl1, Lep, Sec23a, Cnbp, Nodal, Rad54l2, Trim71, Lemd2, Ovol2
